Set: lower epidermis
Species: Homo sapiens
Database: Harmonizome dataset TISSUES Text-mining Tissue Protein Expression Evidence Scores
Description: The epidermal layer directed away or outwards from the axis. (BRENDA Tissue and Enzyme Source Ontology, BTO_0000488)
Set type: tissue
Association: protein-tissue associations from automated text-mining of biomedical literature
Measurement: association by text-mining

Genes (44):
- EXPH5 (exophilin 5)
- DSG3 (desmoglein 3)
- SPX (spexin hormone)
- DSG1 (desmoglein 1)
- LOXL3 (lysyl oxidase like 3)
- LOXL4 (lysyl oxidase like 4)
- DSC1 (desmocollin 1)
- RAB27B (RAB27B, member RAS oncogene family)
- STS (steroid sulfatase)
- LOXL2 (lysyl oxidase like 2)
- LOXL1 (lysyl oxidase like 1)
- NADK (NAD kinase)
- DSG2 (desmoglein 2)
- ARNT (aryl hydrocarbon receptor nuclear translocator)
- KLK6 (kallikrein related peptidase 6)
- NR1H3 (nuclear receptor subfamily 1 group H member 3)
- CLEC2A (C-type lectin domain family 2 member A)
- KLK15 (kallikrein related peptidase 15)
- UGCG (UDP-glucose ceramide glucosyltransferase)
- COL17A1 (collagen type XVII alpha 1 chain)
- TFAP2A (transcription factor AP-2 alpha)
- FES (FES proto-oncogene, tyrosine kinase)
- SCN2A (sodium voltage-gated channel alpha subunit 2)
- MAEA (macrophage erythroblast attacher, E3 ubiquitin ligase)
- HBD (hemoglobin subunit delta)
- TGM1 (transglutaminase 1)
- ATP12A (ATPase H+/K+ transporting non-gastric alpha2 subunit)
- ATP4A (ATPase H+/K+ transporting subunit alpha)
- KLK1 (kallikrein 1)
- F2RL1 (F2R like trypsin receptor 1)
- CAT (catalase)
- HBB (hemoglobin subunit beta)
- ATP11A (ATPase phospholipid transporting 11A)
- BCL2L1 (BCL2 like 1)
- CTSL (cathepsin L)
- C3 (complement C3)
- MDH1 (malate dehydrogenase 1)
- IDH2 (isocitrate dehydrogenase (NADP(+)) 2)
- CD79A (CD79a molecule)
- TGFB3 (transforming growth factor beta 3)
- LOX (lysyl oxidase)
- SOD2 (superoxide dismutase 2)
- MGAM (maltase-glucoamylase)
- KRT20 (keratin 20)
